Hgd
Mus musculus, miEAA, NPInter precursor

microRNAs (3):
mmu-mir-145a, mmu-mir-150, mmu-mir-222
